Organism: Homo sapiens
Source: Gene Ontology annotations
Aspect: molecular function
Evidence codes: IDA direct assay; IEA electronic annotation; TAS traceable author statement

Genes annotated directly (4):
- CHI3L1 (chitinase 3 like 1): enables, IDA PMID:12775711; IDA PMID:9492324; IEA
- FIBCD1 (fibrinogen C domain containing 1): enables, IDA PMID:19710473
- CHI3L2 (chitinase 3 like 2): enables, IDA PMID:22742450; IEA
- CHIT1 (chitinase 1): enables, TAS PMID:9748235; IEA

Genes annotated directly: enables, IEA (4):
CHIA, CHID1, CTBS, OVGP1

GO term: chitin binding
Binding to chitin, a linear polysaccharide consisting of beta-(1->4)-linked N-acetyl-D-glucosamine residues.
Identifier: GO:0008061
Parent terms: is a carbohydrate derivative binding
